Organism: Homo sapiens
Source: Gene Ontology annotations
Aspect: biological process
Evidence codes: IBA biological aspect of ancestor; IDA direct assay; IEA electronic annotation; IEP expression pattern; IMP mutant phenotype; ISS sequence or structural similarity

Genes annotated directly (32):
- AKAP6 (A-kinase anchoring protein 6): involved in, IDA PMID:11299204
- AQP9 (aquaporin 9): involved in, IEP PMID:17636236
- ZFP36L1 (ZFP36 like 1 zinc finger CCCH-type): involved in, IDA PMID:19179481; IEA
- IGFBP5 (insulin like growth factor binding protein 5): involved in, IDA PMID:7559606
- AANAT (aralkylamine N-acetyltransferase): involved in, IDA PMID:11313340
- AKAP9 (A-kinase anchoring protein 9): involved in, IMP PMID:16002409; IMP PMID:18093912
- AQP1 (aquaporin 1 (Colton blood group)): involved in, IEP PMID:17636236; IDA PMID:18538351
- RAP1B (RAP1B, member of RAS oncogene family): involved in, IDA PMID:21840392; IBA; IEA
- CRTC3 (CREB regulated transcription coactivator 3): involved in, IBA
- RAPGEF2 (Rap guanine nucleotide exchange factor 2): involved in, IDA PMID:10801446; IDA PMID:16272156; IDA PMID:21840392; IDA PMID:23800469; 1 more
- DMTN (dematin actin binding protein): involved in, IDA PMID:22927433
- SLC26A6 (solute carrier family 26 member 6): involved in, ISS
- AQP8 (aquaporin 8): involved in, IEP PMID:17636236
- PKD2 (polycystin 2, transient receptor potential cation channel): involved in, IMP PMID:26269590
- PDE2A (phosphodiesterase 2A): involved in, IDA PMID:17329248
- HCN1 (hyperpolarization activated cyclic nucleotide gated potassium channel 1): involved in, IDA PMID:16043489; IDA PMID:22748890; IMP PMID:28086084; ISS; 1 more
- PDE4D (phosphodiesterase 4D): involved in, IDA (occurs in smooth muscle cell; occurs in trachealis) PMID:12121997
- RAP1A (RAP1A, member of RAS oncogene family): involved in, IDA PMID:21840392; IBA; IEA
- CRTC2 (CREB regulated transcription coactivator 2): involved in, IBA
- AHR (aryl hydrocarbon receptor): involved in, IDA PMID:17329248
- KCNQ1 (potassium voltage-gated channel subfamily Q member 1): involved in, IDA PMID:11299204; IDA PMID:16002409; IMP PMID:18093912
- RAP1BL (RAP1B like (pseudogene)): involved in, IBA; IEA
- CRTC1 (CREB regulated transcription coactivator 1): involved in, IBA
- RAPGEF1 (Rap guanine nucleotide exchange factor 1): involved in, IDA PMID:21840392
- RAPGEF3 (Rap guanine nucleotide exchange factor 3): involved in, IDA PMID:21840392
- HCN2 (hyperpolarization activated cyclic nucleotide gated potassium and sodium channel 2): involved in, IDA PMID:10228147; IDA PMID:22748890; IEA
- KCNE1 (potassium voltage-gated channel subfamily E regulatory subunit 1): involved in, IDA PMID:11299204
- HCN3 (hyperpolarization activated cyclic nucleotide gated potassium channel 3): involved in, IDA PMID:16043489
- HCN4 (hyperpolarization activated cyclic nucleotide gated potassium channel 4): involved in, IDA (part of SA node cell action potential) PMID:12750403; IDA PMID:16043489; IDA PMID:16407510; IDA PMID:22748890; 1 more
- SLC5A5 (solute carrier family 5 member 5): involved in, IEP PMID:12021185
- AKAP7 (A-kinase anchoring protein 7): involved in, IDA PMID:11299204
- WT1 (WT1 transcription factor): involved in, IEP PMID:15961562

Genes annotated directly: involved in, IEA (16):
- STC1 (stanniocalcin 1)
- ATP5PO (ATP synthase peripheral stalk subunit OSCP)
- ITPR2 (inositol 1,4,5-trisphosphate receptor type 2)
- ASS1 (argininosuccinate synthase 1)
- GATA1 (GATA binding protein 1)
- APP (amyloid beta precursor protein)
- SLC8A3 (solute carrier family 8 member A3)
- INHBB (inhibin subunit beta B)
- SCX (scleraxis bHLH transcription factor)
- SRD5A1 (steroid 5 alpha-reductase 1)
- CPS1 (carbamoyl-phosphate synthase 1)
- TIFAB (TIFA inhibitor)
- EEF2K (eukaryotic elongation factor 2 kinase)
- PENK (proenkephalin)
- FBP1 (fructose-bisphosphatase 1)
- GOT1 (glutamic-oxaloacetic transaminase 1)

Genes annotated directly: involved in, ISS; IEA (4):
CFTR, CRHBP, INPP5K, SLC26A3

Shown not to apply (1):
- HCN3 : involved in, IDA PMID:22748890

Complexes and other annotated entities (3):
- HCN1 channel complex: involved in, IDA PMID:16043489
- HCN3 channel complex: involved in, IDA PMID:16043489
- HCN4 channel complex: involved in, IDA PMID:16043489

GO term: cellular response to cAMP
Any process that results in a change in state or activity of a cell (in terms of movement, secretion, enzyme production, gene expression, etc.) as a result of a cAMP (cyclic AMP, adenosine 3',5'-cyclophosphate) stimulus.
Identifier: GO:0071320
Synonyms: cellular response to 3',5' cAMP; cellular response to 3',5'-cAMP; cellular response to adenosine 3',5'-cyclophosphate; cellular response to cyclic AMP
Parent terms: is a response to cAMP; is a cellular response to nitrogen compound; is a cellular response to oxygen-containing compound
